# 5-(4-methylpiperazin-1-yl)-2-(2'-(3,4-dimethoxyphenyl)-5'-benzimidazolyl)benzimidazole

Organism: Homo sapiens
Source: Harmonizome dataset CTD Gene-Chemical Interactions
Set type: chemical
Association: gene-chemical associations by manual literature curation
Measurement: association by literature curation

Genes (14):
MAP3K14, PCBP2, VIM, TPM4, NPM1, HSPA8, ACTG1, CHUK, CALR, TXN, YWHAZ, FABP5, NFKBIA, IKBKB

Link: http://ctdbase.org/detail.go?type=chem&acc=C477187
